GO term: phosphatidylserine flippase activity
Species: Canis lupus familiaris
Database: Gene Ontology annotations
Description: Catalysis of the movement of phosphatidylserine from the exoplasmic to the cytosolic leaflet of a membrane, using energy from the hydrolysis of ATP.
Identifier: GO:0140346
Synonyms: phosphatidylserine flippase activity (exoplasmic to cytosolic leaflet)
Parent terms: is a aminophospholipid flippase activity; is a glycerophospholipid flippase activity
Aspect: molecular function
Evidence codes: IEA electronic annotation

Genes annotated directly (2):
- ATP11A (ATPase phospholipid transporting 11A): enables, IEA
- ATP8A1 (ATPase phospholipid transporting 8A1): enables, IEA
